Disease: Griscelli syndrome type 2
Species: Xenopus tropicalis
Database: Alliance of Genome Resources disease annotations
Description: A Griscelli syndrome characterized by silvery gray sheen of the hair, hypopigmentation of the skin and immunodeficiency with or without neurologic impairment that has material basis in mutation in the RAB27A gene on chromosome 15q21.3.
Identifier: DOID:0060833
Synonyms: Griscelli-Prunieras syndrome type 2; Griscelli-Pruniéras syndrome type 2; Griscelli syndrome with hemophagocytic syndrome; GS2; hypopigmentation-immunodeficiency with or without neurologic impairment syndrome; PAID syndrome
Parent terms: is a Griscelli syndrome
Evidence codes: IEA electronic annotation

Associated genes (1):
- rab27a (RAB27A, member RAS oncogene family): implicated via orthology, IEA based on RAB27A (Hsa)
